GO term: deoxynucleoside triphosphate hydrolase activity
Species: Mus musculus
Database: Gene Ontology annotations
Description: Catalysis of the reaction: dNTP + H2O = 2'-deoxynucleoside + H+ + triphosphate.
Identifier: GO:0106375
Parent terms: is a triphosphoric monoester hydrolase activity
Aspect: molecular function
Evidence codes: EXP inferred from experiment; IEA electronic annotation; ISO sequence orthology

Genes annotated directly (1):
- Samhd1 (SAM domain and HD domain, 1): enables, EXP PMID:29379009; EXP PMID:31548683; IEA; ISO
